Organism: Homo sapiens
Source: GenCC gene-disease validity submissions

Genes (1):
- GBE1 (1,4-alpha-glucan branching enzyme 1): moderate (autosomal recessive, Ambry Genetics); supportive (autosomal recessive, Orphanet) PMID:10762170

Disease: adult polyglucosan body disease
Identifier: MONDO:0009897
